Organism: Homo sapiens
Source: Alliance of Genome Resources disease annotations
Evidence codes: IAGP association of genotype and phenotype

Associated genes (1):
- ASH1L (ASH1 like histone lysine methyltransferase): implicated, IAGP

Disease: autosomal dominant intellectual developmental disorder 52
An autosomal dominant intellectual developmental disorder that has material basis in heterozygous mutation in the ASH1L gene on chromosome 1q22.
Identifier: DOID:0080231
Synonyms: ASH1L-RELATED CONDITION; ASH1L-RELATED DISORDER; ASH1L-RELATED NEURODEVELOPMENTAL DISORDERS; autosomal dominant mental retardation 52; INTELLECTUAL DISABILITY, AUTOSOMAL DOMINANT 52; MRD52
Parent terms: is a autosomal dominant intellectual developmental disorder
